Organism: Homo sapiens
Source: DGIdb

Targets (18):
- ALDH1A1 (aldehyde dehydrogenase 1 family member A1): DTC
- ALOX15 (arachidonate 15-lipoxygenase): DTC
- CYP1A2 (cytochrome P450 family 1 subfamily A member 2): DTC
- CYP2C19 (cytochrome P450 family 2 subfamily C member 19): DTC
- CYP3A4 (cytochrome P450 family 3 subfamily A member 4): DTC
- EHMT2 (euchromatic histone lysine methyltransferase 2): DTC
- HIF1A (hypoxia inducible factor 1 subunit alpha): DTC
- HSD17B10 (hydroxysteroid 17-beta dehydrogenase 10): DTC
- KDM4E (lysine demethylase 4E): DTC
- MAPT (microtubule associated protein tau): DTC
- PDE3A (phosphodiesterase 3A): inhibitor; GuideToPharmacology, TEND, TdgClinicalTrial
- PDE3B (phosphodiesterase 3B): inhibitor; GuideToPharmacology
- PDE4B (phosphodiesterase 4B): TEND, TdgClinicalTrial
- PLK1 (polo like kinase 1): DTC
- POLI (DNA polymerase iota): DTC
- THRB (thyroid hormone receptor beta): DTC
- USP1 (ubiquitin specific peptidase 1): DTC
- VDR (vitamin D receptor): DTC

Compound: INAMRINONE
